repression of WNT target genes
Homo sapiens, Harmonizome dataset Reactome Pathways 2014

Link: http://www.reactome.org/PathwayBrowser/#/R-HSA-4641265
Set type: pathway

Genes (14):
AXIN2, CTBP1, CTBP2, CTNNB1, HDAC1, LEF1, TCF7, TCF7L1, TCF7L2, TLE1, TLE2, TLE3, TLE4, TLE5
